Organism: Homo sapiens
Source: ChEA3, ARCHS4 co-expression library
Content: the 300 genes whose expression follows the factor's most closely across public RNA-seq samples

Co-expressed genes (300):
NME6 CA5A NPFFR1 SPACA6 ORC6 ZBTB8B ACBD7 ZNF556 TCF23 FAM221A TSLIG3C ZNF793 ZNF713 RPS6KA5 MPV17L HCAR1 NMNAT1 TLCD2 ZNF554 SLC35E3 ZBTB8A TRIM73 AP4S1 CNR2 ACTR3BP2
GEMIN6 PKD1L2 C5AR2 MORN3 PSPN TMEM266 OR7D2 ZNF774 ZNF70 ZNF891 ZNF506 ZNF716 ZNF665 LRRC57 MTFMT GTF2IRD2 HERC2P8 HERC2P5 MCF2L2 P2RX5-TAX1BP3 ADGRD2 PCDHGA6 PGBD4 SPIRE2 KIR3DX1
ZNF674 IZUMO2 ZNF785 ATP1A4 ZNF850 ZNF26 BCAS4 CNKSR3 CCDC122 PCDHA4 OLA1P2 GABPB2 SH2D3A PCDHB1 MRPS17P1 CATSPERG PRR19 RHBG ZNF8 MOGAT3 PLEKHD1 ZBTB3 TMEM105 ZNF445 TRIM72
ORC4 RBM22P2 XKR9 XPNPEP3 METTL21A PDE4C KIF6 TCEANC2 TMEM192 SLC27A5 NUGGC OLA1P3 SLC26A8 OPHN1 SLC9A4 ZNF383 TSGA13 ZBTB25 RASGRP3 ZNF382 SAMM50P1 CYSLTR1 AMD1P4 OPA3 MTND4P30
KCTD19 C2CD3 ARMC10 CCNB3P1 LRRD1 RDH13 AGO3 FAM227A SLC25A16 PDCD6IPP2 ACOT11 ZNF320 OR7E94P TOGARAM2 CLN3 LRRC36 PPP5D1P CEACAM22P PLA2G4C RILPL1 BNIP3P37 USHBP1 PDZD7 DAPK2 TSPAN10
SLC52A1 FAM153CP SLC28A2 HELB ZNF431 TMEM212 WTIP SPATA6L DAND5 IDO2 CRPPA CA5B FBXO48 NOS1 U2AF2 TMEM213 ZNF829 SLC36A2 CFAP92 LHFPL5 HINFP KRTAP9-6 PXMP4 GTF2IP7 SCLY
KCNG4 CABP4 ZNF843 MGAT4C TERB1 NMTRS-TGA3-1 IGHD1-1 IGHD1-14 IGHD1-20 IGHD1-26 IGHD1-7 IGHD1OR15-1A IGHD1OR15-1B IGHD2-21 IGHD4-11 IGHD4-17 IGHD4-23 IGHD4-4 IGHD4OR15-4A IGHD4OR15-4B IGHD5-12 IGHD5-18 IGHD5-24 IGHD5-5 IGHD5OR15-5A
IGHD5OR15-5B IGHD6-13 IGHD6-19 IGHD6-25 IGHD6-6 IGHD7-27 IGHVIII-22-2 TRBD1 TRDD1 TRDD2 TRDD3 TRIM60P10Y BNIP3P28 ELOCP4 GANAB ASPA MAS1 IGHD3OR15-3A IGHD3OR15-3B TSPY21P PTGES3L ELOCP13 HYKK CYP27C1 LYPD5
KRTAP5-14P CYP3A43 BCL2L15 MTND3P3 F2RL3 MKRN9P YWHAEP2 STMND1 RPS6P20 LRRC74B HNRNPA1P54 TSPY16P RNFT2 MPLKIP SLC14A2 ZNF99 FAAP24 WFDC1 IGHD2OR15-2A IGHD2OR15-2B HFE IHO1 ZDHHC24 CFAP74 ZNF273
ATXN7L3 GK5 FBXL20 TAF8 ELOCP9 ZNF969P AP1M1 TMEM116 APH1A ABHD1 EFCAB12 CDY8P FOXL2NB SLC25A45 AFMID MTO1 ACTG1P9 LINC02210 ZNF264 ZNF726 SPINK9 SCIMP PCBD2 ELOCP33 OPRD1
GALR1 NFE2L1 MTND3P20 DMAC2L ZKSCAN3 ZNF557 PEX26 TMEM68 SPC25 ANKS4B CATIP LRTOMT ZNF527 ZNF844 DMC1 DISP2 UPF1 NICN1 DHODH ZNF101 PDE11A STPG1 WDPCP HDGF ZNF500
UBXN2A HTN1 ZNF396 ZNF169 FUT1 METTL2B GPR82 MANSC1 ISY1-RAB43 TMC2 SLC60A2 ZNF568 ZNF626 NOS2P3 ASB18 AAMDC SZRD1 PTGR2 HAP1 PCDHA9 PCSK7 CYB5R5 ADAMTS4 TRAF7 PAAF1

Transcription factor: ZNF490 (zinc finger protein 490)
